# TG(20:1(11Z)/20:2n6/20:2n6)

Organism: Homo sapiens
Source: Harmonizome dataset HMDB Metabolites of Enzymes
Set type: metabolite
Association: protein-metabolite associations by manual literature curation
Measurement: association by literature curation

Genes (34):
APOA1, APOA4, APOA5, APOB, APOC3, APOE, CD36, CEL, CES1, CETP, CPT1A, CPT1B, CPT2, DGAT1, DGAT2, LIPA, LIPC, LIPE, LIPF, LIPG, LPL, MGLL, MOGAT1, MOGAT2, MOGAT3,
MTTP, P4HB, PLB1, PNLIP, PNLIPRP1, PNLIPRP2, PNPLA3, PNPLA4, SLC27A1

Link: http://www.hmdb.ca/metabolites/HMDB50629
